Organism: Homo sapiens
Source: GenCC gene-disease validity submissions

Genes (14):
- ARX (aristaless related homeobox): supportive (autosomal dominant, Orphanet) PMID:20506206 PMID:22787626
- WDR45 (WD repeat domain 45): supportive (autosomal dominant, Orphanet) PMID:27030146
- PIGA (phosphatidylinositol glycan anchor biosynthesis class A): supportive (autosomal dominant, Orphanet) PMID:24357517
- SCN2A (sodium voltage-gated channel alpha subunit 2): supportive (autosomal dominant, Orphanet) PMID:23935176
- PHACTR1 (phosphatase and actin regulator 1): supportive (autosomal dominant, Orphanet) PMID:30256902
- BRWD3 (bromodomain and WD repeat domain containing 3): limited (autosomal dominant, Ambry Genetics)
- PLCB1 (phospholipase C beta 1): supportive (autosomal dominant, Orphanet) PMID:20833646 PMID:22196487
- NTRK2 (neurotrophic receptor tyrosine kinase 2): supportive (autosomal dominant, Orphanet) PMID:29100083
- SPTAN1 (spectrin alpha, non-erythrocytic 1): supportive (autosomal dominant, Orphanet) PMID:18065176 PMID:22196487
- GUF1 (GTP binding elongation factor GUF1): supportive (autosomal dominant, Orphanet) PMID:26486472
- GRIN2B (glutamate ionotropic receptor NMDA type subunit 2B): supportive (autosomal dominant, Orphanet) PMID:24272827
- CNPY3 (canopy FGF signaling regulator 3): supportive (autosomal dominant, Orphanet) PMID:29394991
- CDKL5 (cyclin dependent kinase like 5): supportive (autosomal dominant, Orphanet) PMID:18564362 PMID:22196487
- SIK1 (salt inducible kinase 1): supportive (autosomal dominant, Orphanet) PMID:25839329

Disease: infantile spasms
Identifier: MONDO:0018097
